# mitotic DNA replication initiation

Organism: Rattus norvegicus
Source: Gene Ontology annotations
Aspect: biological process
Evidence codes: IBA biological aspect of ancestor; IEA electronic annotation; ISO sequence orthology

Any DNA replication initiation involved in mitotic cell cycle DNA replication.

Genes annotated directly (5):
- Cdt1 (chromatin licensing and DNA replication factor 1): involved in, IEA; ISO
- Mcm2 (minichromosome maintenance complex component 2): involved in, IBA
- Mcm3 (minichromosome maintenance complex component 3): involved in, IBA
- Mcm4 (minichromosome maintenance complex component 4): involved in, IBA
- Pola1 (DNA polymerase alpha 1, catalytic subunit): involved in, IEA

Identifier: GO:1902975
Synonyms: DNA replication initiation involved in mitotic cell cycle DNA replication
Parent terms: is a nuclear cell cycle DNA replication initiation; is a mitotic cell cycle process; part of mitotic DNA replication
